# MYC (MYC proto-oncogene, bHLH transcription factor) (part 7 of 9)

Organism: Homo sapiens
Source: UniBind robust binding sites
Method: ChIP-seq peaks with a well-placed motif match, within 1000 bases of a transcription start site; from most of the collection's experiments

Genes with a site, most supported first, continued:
CINP TECPR2 IGHV3-38 IGHV4-61 IGHV3-72 HERC2P2 WHAMMP4 ENSG00000289083 ENSG00000289397 LINC03034 PLCB2 RPLP0P10 CHAC1 LTK FRMD5 SQOR RPS13P8 TEX9 ALDH1A2 ENSG00000259285 AC084781.1 CCNB2 ENSG00000259370 PCLAF ENSG00000259316
LINC01169 ENSG00000259265 ENSG00000259215 GRAMD2A BBS4 HIGD2B HCN4 CYP11A1 ENSG00000261821 EDC3 ENSG00000259474 ENSG00000259642 BCL2A1 RAMAC SEC11A ENSG00000260123 AP3S2 SLCO3A1 ST8SIA2 AC019254.1 HBQ1 MIR5587 NHLRC4 ENSG00000279441 ENSG00000259910
PERCC1 MEIOB NOXO1 ZSCAN10 SEPTIN12 SMIM22 PPL SEC14L5 ENSG00000260338 U95743.1 NOMO2 ACSM1 ACSM3 CHP2 ENSG00000279756 ENSG00000260714 ENSG00000261045 ENSG00000103472 ENSG00000284671 QPRT PRSS8 TRIM72 AC074050.2 CLUHP3 ENSG00000260909
RNA5SP425 TOX3 NDRG4 RRAD ENSG00000289415 ENSG00000261348 MARVELD3 AC009097.2 ENSG00000261227 ADAMTS18 AC025284.1 ENSG00000289733 SERPINF1 RTN4RL1 NCBP3 AC004706.1 MIR4520-1 MIR4520-2 CTC1 ENSG00000225442 ENSG00000273948 ENSG00000262074 SLC47A1P1 ENSG00000264431 PYY2
ENSG00000264538 TEFM ENSG00000264148 ENSG00000266865 LOC107984974 TMEM98 MMP28 ORMDL3 LRRC3C AC090844.2 GSDMA AC019349.1 C17orf113 PSMC3IP AC067852.5 CD300LG FAM215A ENSG00000264589 MAPT-IT1 ENSG00000262539 PRR15L SNX11 HOXB3 HOXB6 PRAC2
ENSG00000277542 TTLL6 PHOSPHO1 AC027801.1 ENSG00000250282 ABCC3 ENSG00000263252 MIR142 ENSG00000285897 AC005828.3 ARHGAP27P1-BPTFP1-KPNA2P3 MIR6080 FAM20A ENSG00000267653 SSTR2 ENSG00000264860 VCF1 MTNAP1 KIF19 SNORD1C TMC8 TMEM235 RBFOX3 ENSG00000185168 ENSG00000278200
ENSG00000289140 AC145207.1 AC145207.7 ENSG00000287737 TMEM200C LOC121725015 AP001021.3 L3MBTL4 ANKRD62 LOC100533852 AP006261.1 RPL23AP77 CABYR CCBE1 AC010776.2 ENSG00000263958 AC090398.2 DIPK1C ENSG00000276397 ENSG00000267409 MED16 RNU6-9 AC005258.2 AC092068.2 ENSG00000266959
ENSG00000279590 TBXA2R ZFR2 MIR7-3HG TINCR CRB3 VAV1 EVI5L AC010336.3 ZNF562 S1PR5 ELAVL3 ZNF440 ENSG00000214189 ENSG00000290812 ZNF791 ZNF490 MAN2B1 AC018761.3 LYL1 PODNL1 EPHX3 CLEC4OP CYP4F36P IQCN
CRLF1 ENSG00000064489 RFXANK BORCS8 CILP2 ZNF493 LOC105372321 VSTM2B-DT ENSG00000267662 CHST8 ZNF30 ENSG00000270876 HAUS5 HAUS5-DT RBM42 ZNF585B SPRED3 RINL SYCN L34079.3 AC006213.2 ENSG00000267191 ZNF45 ZNF225 ZNF227
MIR8085 BCAM APOC1 AC005757.1 MARK4 MIR330 PNMA8B PRKD2 ENSG00000278999 EHD2 CARD8 TULP2 NUCB1 NUCB1-AS1 AC026803.2 LHB CGB2 KCNA7 HRC TRPM4 MYH14 NAPSB SHANK1 TMEM277P AC011483.1
ZNF175 ZNF28 CACNG8 ENSG00000276206 PRPF31 TFPT AC245884.8 AC010327.5 AC010327.7 ZNF471 ZNF416 ZIK1 ZNF530 ZNF329 ZNF132 ENSG00000269473 AC009486.1 NBAS GDF7 FKBP1B DNAJC27 DNAJC27-AS1 SLC8A1 ENSG00000288992 ENSG00000289082
STON1-GTF2A1L STON1 NRXN1 ENSG00000289627 SANBR AFTPH ENSG00000260101 ENSG00000232046 ARHGAP25 TIA1 RNF181 ENSG00000288858 ENSG00000287628 THNSL2 AC012307.1 NEURL3 FAM178B CREG2 MRPS9-AS1 ST6GAL2 BUB1 LOC105373554 PSD4 CYP27C1 POTEF
MED15P9 TMEM163 ENSG00000287463 LRP1B LOC105373682 RPRM AC074099.1 ACVR1C AC013731.1 BAZ2B LRP2 DYNC1I2 LINC01960 HOXD3 ENSG00000226363 CERKL ENSG00000229647 UNC80 FN1 ENSG00000230695 LINC00607 CRYBA2 STK11IP LOC124908064 PAX3
CCDC140 DNER SP140 GCSIR ENSG00000235013 C2orf72 NGEF NRSN2 ENSG00000274269 CPXM1 ENSG00000241690 C20orf141 PROKR2 AL121761.1 NKX2-2 FOXA2 ENSG00000230400 LOC124904963 SYNDIG1 CDC42P1 AL035420.3 PPP1R16B EMILIN3 PKIG ENSG00000234967
ENSG00000235415 AC006076.1 CASS4 CTCFL PHACTR3 CDH4 BHLHE23 ENSG00000272259 CHRNA4 LIME1 LOC102724023 GRIK1 OLIG1 AP000282.1 MIR3197 FAM3B MX2 GATD3 ITGB2-AS1 GSC2 UFD1 CDC45 ENSG00000274381 ENSG00000215478 GAL3ST1
TCN2 LIMK2 ENSG00000285404 APOL4 CACNG2 ENSG00000234688 PVALB CSF2RB APOBEC3D AL031590.1 MGAT3 SHISA8 SMIM45 SMC1B RIBC2 LOC124905134 ENSG00000273137 ADM2 KLHDC7B CNTN4 ENSG00000288831 GRM7 TADA3 ARPC4 ARPC4-TTLL3
IL17RC ENSG00000288550 LOC102723663 WNT7A FGD5P1 RBSN ENSG00000289750 GALNT15 DCLK3 PLCD1 DLEC1 ALS2CL TMIE SLC38A3 GRM2 GPR62 TLR9 STAB1 ENSG00000283511 ARL6IP5 LINC00973 COL8A1 RPL24 ENSG00000244119 GCSAM
TBILA BTLA PLA1A STXBP5L AC072026.2 MIR7976 ABTB1 COL6A5 NME9 COPB2 COPB2-DT ZIC1 SOX2 ENSG00000289435 SNHG33 BCL6 ENSG00000289331 ENSG00000290021 ENSG00000223812 CPN2 AC124944.3 RNU7-18P SENP5 ENSG00000289446 ENSG00000233487
LOC105374308 AC128709.3 ENSG00000289983 SLC26A1 AC078852.2 NSG1 LINC02481 GPR78 LINC00504 CD38 PROM1 LOC105374524 ENSG00000286596 CHRNA9 SLC10A4 KDR HOPX LINC02380 EPHA5 EPHA5-AS1 LOC105377261 LOC107986208 CXCL5 ENSG00000287037 EREG
ANXA3 AC112253.1 CFAP299 NPNT ENSG00000243280 AC106864.1 SMIM43 PP12613 LOC124900774 AC093591.2 PCDH10-DT ENSG00000245112 ENSG00000249741 LRAT CPE ENSG00000229204 HMGB2 VEGFC SORBS2 ZFP42 LINC02434 AC126768.3 ENSG00000289075 MED10 ENSG00000287031
ADCY2 CDH18 PDZD2 RXFP3 AC008875.3 ENSG00000249069 MIR449C RGS7BP CD180 ENSG00000247993 HMGB1P35 ZFYVE16 ENSG00000289317 RASGRF2 ENSG00000251450 VCAN TSLP CDO1 SNCAIP-AS3 AC113398.2 CSF2 ENSG00000280420 CXCL14 ENSG00000164616 CDC23
REEP2 PROB1 ENSG00000250692 PCDHA11 SYNPO-AS2 AC008676.1 ENSG00000253660 LOC100128059 HRH2 AC139493.2 ENSG00000280139 GFPT2 AL033381.3 AL445309.1 PPP1R3G ENSG00000279368 GCNT2 NEDD9 LOC100130357 RNF182 RBM24 ENSG00000287559 ENSG00000288812 H4C3 ENSG00000216331
H3C6 H2BC9 ZNF322 H4C9 CD83P1 H3C12 ZSCAN31 HLA-C SNORA38 ENSG00000291302 HLA-DPA1 ENSG00000289100 TCP11 CCDC167 MRPS10 MRPL2 KLC4 PLA2G7 KCNQ5-AS1 LINC01526 MAP3K7 ENSG00000284999 SCML4 ARMC2 TRAPPC3L
CALHM5 ENSG00000287253 ARHGAP18 EYA4 PDE7B NUP43 ULBP2 ESR1 AL590867.1 ENSG00000218596 AL450345.1 PRR18 CCR6 CARD11 CCZ1 ZNF853 SNORA63 HOXA10-AS CPVL WIPF3 ENSG00000290065 LINC00957 ENSG00000285596 ENSG00000290758 ENSG00000218586
ENSG00000227910 ENSG00000287588 ZNF736 ERV3-1 GALNT17 ELN-AS1 POMZP3 CROT TP53TG1 ENSG00000273623 ENSG00000276185 AC073842.1 PVRIG TSC22D4 ENSG00000184414 ENSG00000289886 MOSPD3 NFE4 SLC26A5 KCND2 IQUB GCC1 AC011005.4 MESTIT1 AC006974.2
DRC11L WDR86-AS1 LOC105375594 LOC105375610 AF067845.5 AC100810.3 MIR124-1HG C8orf74 ENSG00000284610 ENSG00000284746 FGL1 LZTS1 GFRA2 ESCO2 AC124067.1 LINC01605 PLAT LOC105375840 SDR16C5 AC105150.1 CRH ARFGEF1 ARFGEF1-DT STAU2-AS1 CRISPLD1
LOC105375924 RALYL TSPYL5 SLEAR GRHL2 GRHL2-DT SACK1A ENSG00000253258 LINC02912 MIR1207 ENSG00000229140 LOC124902027 LY6S-AS1 ENSG00000204791 AC233992.1 CATSPERQ LRRC24 AC084125.3 DCTN3 OR13J1 IGFBPL1 ENSG00000278077 ENSG00000288225 ZNF658 GDA
AL390791.1 BARX1 FBP1 ENSG00000159712 PLPPR1 KIF12 TEX48 ENSG00000226604 LHX2-AS1 AL162586.2 URM1 ENSG00000226355 ENSG00000234789 ENSG00000288956 HMCN2 ENSG00000289933 QRFP NTNG2 RPL7A LHX3 CCDC187 PTGDS ENSG00000284341 TMEM203 NDOR1
ENTPD8 GYG2 PTCHD1 TMEM47 LOC124905176 EZHIP IQSEC2 MIR4536-2 MIR4536-1 LINC01278 ZC4H2 STARD8 NHSL2 PIN4 TAF9B ITM2A PABPC5 PABPC5-AS1 LOC100420247 PWWP3B MIR3978 ENSG00000279601 UPF3B NKAP ENSG00000282933
RAB33A GPC3 SMIM10L2B SMIM10L2A LINC00632 IDS PNMA3 ENSG00000232725 PDZD4 L1CAM RPS4Y1 AC006040.1 TMSB4Y ENSG00000290853 TTC34 CHD5 AL031848.1 Z98884.1 PIK3CD-AS1 MIR6729 CLCNKB AL137802.2 PAX7 MIR4695 HTR6
UBXN10 PLA2G2C FAM43B ENSG00000279625 LOC107984928 SLC30A2 AL391650.2 CATSPER4 SLC9A1 CD164L2 HCRTR1 PEF1 ENSG00000235790 AC114488.3 FAM229A GJB3 LOC100128093 AL591845.1 ENSG00000238063 HEYL ENSG00000227857 DMBX1 TAL1 STIL DMRTA2
ENSG00000230585 LINC01562 ENSG00000233664 ECHDC2 ENSG00000230138 GLIS1 TTC22 LINC01767 LINC01748 NFIA-AS1 AC119800.1 AL359894.1 LINC03102 ENSG00000233099 DNAJB4 AC103591.3 PTGFR ADGRL4 CTBS ENSG00000284882 LINC02788 RN7SKP123 PLPPR4 ELAPOR1 KCNA2
CIMAP3 RHOC SYT6 TSPAN2 NGF MIR942 AL359915.1 LINC01780 ENSG00000223804 ENSG00000290569 RNVU1-4 SRGAP2C RUMY2 ENSG00000233586 AC246785.3 ENSG00000223612 RNVU1-2 MIR6077 NOTCH2NLB ENSG00000274265 ENSG00000289614 AC242842.1 ENSG00000284964 ENSG00000206828 LOC124904411
H2BC18 CTSS ANXA9 AL592424.1 CELF3 NPR1 AQP10 ENSG00000287064 IQGAP3 AL590666.4 INSRR VDAC1P9 AIM2 SLAMF6 CD48 ARHGAP30 TOMM40L MIR5187 SDHC FCGR2A TBX19 DPT CCDC181 ENSG00000224896 ENSG00000236741
TNFSF4 ENSG00000289573 ENSG00000228918 ENSG00000285847 ENSG00000286378 BRINP3 BRINP3-DT AL136987.1 LOC107985241 LHX9 ENSG00000233410 LOC124900414 KIF14 AL592146.1 ENSG00000226330 ENSG00000285417 C1orf116 CR1L CD46P1 CD34 MIR205HG ENSG00000288738 PROX1-AS1 KCNK2 AL513314.2
ENSG00000229399 ZNF678 LOC101927401 H2BC27P RNA5S6 AL353052.2 MAP10 AL359259.1 GREM2 MAP1LC3C ENSG00000224727 ENSG00000229112 ENSG00000227671 OR2W5 LINC00200 LOC105376381 ENSG00000232807 ENSG00000238266 LINC00706 ENSG00000285845 ENSG00000289239 AL390294.1 PROSER2-AS1 MIR548AK AL355870.1
LINC02643 ENSG00000279631 LOC124902392 MSRB2 ENSG00000277563 LOC101929073 ENSG00000235113 ENSG00000290458 AL353801.1 GDF10 LOC105378305 PHYHIPL CABCOCO1 MCU SYNPO2L ZNF503-AS1 ENSG00000233313 LRMDA AC010997.2 AL133481.1 SFTPD LDB3 IFIT2 LOC124902477 AL358613.2
ENSG00000234026 MIR607 LOC112268065 ABCC2 ENSG00000288844 LBX1-AS1 RNU2-43P POLL DPCD ENSG00000234699 NEURL1 ACSL5 HABP2 ENSG00000234393 GFRA1 EMX2 EMX2OS ENSG00000286114 AL162274.1 ENSG00000232903 LINC01168 VENTX MIR202HG MIR202 AL360181.1
SNORA52 ENSG00000285498 HBD ENSG00000229988 ENSG00000290652 BGLT3 DCHS1 NRIP3 NRIP3-DT KRT8P41 RNU6ATAC33P IRAG1 ENSG00000286959 USP47 RASSF10 SAA1 RNA5SP334 SVIP AC006299.1 ANO3 ENSG00000254819 AC090791.1 SLC1A2 SLC1A2-AS2 ENSG00000254427
PEX16 CREB3L1 MIR130AHG AP001652.1 PTGDR2 SAXO4 CATSPERZ TMEM151A ENSG00000289560 POLD4 AP003419.2 AP003385.3 ENSG00000289908 MRGPRF-AS1 AP003555.1 KRTAP5-14P ENSG00000255326 LRRC32 GPR83 PIWIL4 CASP4 CASP1P2 POU2AF3 ENSG00000255286 DRD2
PHLDB1 MIR6716 BLID OR8F1P OR8G2P NRGN ESAM LINC02098 ENSG00000289398 KCNJ1 KCNJ5 GLB1L3 ENSG00000289399 PRMT8 KCNA6 IFFO1 ACRBP MIR141 SLC2A3 AC022276.1 GRIN2B PDE3A IRAG2 ENSG00000257599 RPLP2P4
CNTN1 ADAMTS20 SLC38A4 SENP1 TROAP AC020612.3 TAMALIN KRT7 AC121757.1 ENSG00000257808 PRR13 ENSG00000257379 ENSG00000275589 AC012531.1 HOXC5 SCAT2 ZNF385A LINC02882 ENSG00000257364 PHLDA1-AS1 AC024909.1 ENSG00000257512 NTN4 RNU4-41P MIR4496
ENSG00000257359 AC009803.2 LINC00173 SRRM4 HSPB8-AS1 HNF1A COPS5P2 ENSG00000178882 TMEM132B FZD10 FZD10-AS1 ENSG00000279940 ENSG00000256810 ENSG00000280311 ZNF268 TUBA3C TUBA3C-DT ST6GALNAC4P1 ENSG00000289217 RNF17 ATP8A2 FLT1 ENSG00000279393 SLC46A3 MAB21L1
SERTM1 TRPC4 ENSG00000289852 ARL11 ENSG00000186047 EDNRB OBI1-AS1 AL445255.1 SLITRK1 AL137139.2 ARHGEF7-AS2 SOX1-OT BCL2L2-PABPN1 REC8 TINF2 ENSG00000289979 ENSG00000287142 NUBPL ENSG00000257155 ENSG00000258474 AL352984.1 INSM2 LOC112268136 GNG2 LOC124903317
LINC01500 CCDC175 LRRC9 AL133299.1 SYT16 PLEKHD1 ENSG00000252839 NPC2 ISCA2 ENSG00000289918 ENSG00000258876 LINC01629 AL049775.2 HISLA KCNK10 AL139193.1 AL135818.1 PPP4R4 AL049839.3 DIO3 DIO3OS MIR1247 ENSG00000259088 ENSG00000259161 AL132801.1
C14orf180 CRIP1 ENSG00000257341 TMEM121 ENSG00000175779 LOC105370777 ENSG00000259580 AC013356.3 LOC124900354 FBN1 LEO1 CGNL1 GCOM1 MYZAP ENSG00000278513 RNU5A-1 SKOR1 AC048383.1 STRA6 ARID3B CYP1A1 CSPG4 AC027243.1 LOC646938 ANKRD34C-AS1
CTXND1 ENSG00000270919 MIR5572 AC023302.1 ENSG00000259560 LOC105371031 ANPEP ENSG00000258785 AC107976.1 ENSG00000259275 AC024651.2 ENSG00000259430 ENSG00000259755 HBM HBA1 ENSG00000290010 LUC7L PRR35 RHBDL1 TMEM204 SNORA10 MIR1225 ENSG00000279520 CLDN9 OR1F2P
MEFV TRIDDENT ENSG00000280063 ENSG00000275515 C16orf96 ABAT SHISA9 VPS35L AC005632.3 SDR42E2 HS3ST2 LOC107984851 SCNN1B SLC5A11 GSG1L APOBR ENSG00000278665 ENSG00000278725 LOC101928188 SPN AC012645.2 GDPD3 AC026471.4 AC026471.3 KRABD5
ENSG00000261239 ADCY7 ENSG00000261804 LPCAT2 ENSG00000205361 ENSG00000291095 MT1G MIR138-2 CX3CL1 BEAN1-AS1 AC010542.2 ENSG00000288854 CDH16 TPPP3 ENSG00000262962 ENSG00000279591 LINC01227 WFDC1 ATP2C2 AC018695.9 AC135012.1 JPH3 LOC124903750 ENSG00000260443 LOC105371401
ZNF469 LOC101927793 LOC128462377 RPH3AL TLCD2 ENSG00000262810 AC090617.2 AC090617.1 AC006435.1 SPATA22 RN7SL784P C17orf107 PITPNM3 SLC13A5 RNASEK-C17orf49 AC003688.2 NEURL4 ATP1B2 ENSG00000279174 SLC25A35 RCVRN AC005291.2 DNAH9 PIGL TRPV2
LINC03227 ENSG00000290056 ENSG00000263934 LINC01563 UBBP4 ENSG00000263368 MIR451B MIR451A AC104564.3 AC007923.4 ENSG00000264164 RHBDL3 ENSG00000287506 ENSG00000267321 LOC101927369 DHRS11 SNORD124 MIR6884 RNU2-4P MIR2117HG MIR2117 MEIOC EFTUD2 DNAAF19 LINC02210
LINC02210-CRHR1 ARL17A TBX21 SKAP1 RNU6-826P FLJ40194 AC005921.2 ENSG00000263125 ENSG00000279281 ENSG00000229590 RNU1-108P MARCHF10 MARCHF10-DT CACNG4 ENSG00000289877 ENSG00000230258 CD300A CD300C GRIN2C MYO15B RECQL5 SAP30BP RNF157-AS1 LOC105371899 ENSG00000280122
PVALEF LMTK1 AC110285.4 AC132938.1 ENSG00000279744 AC024361.3 MIR8078 ROCK1P1 ENSG00000177337 LOC124904242 ENSG00000266149 NAPG RNU6-170P LINC01444 CCDC178 AC105105.4 RPS2P6 LOC107985177 ENSG00000266844 ENSG00000263146 SALL3 C2CD4C SHC2 ONECUT3 DOT1L-AS1
GNG7 CELF5 FSD1 PLIN5 LRG1 ENSG00000267385 DENND1C CAMSAP3 FBN3 RPL10P15 P2RY11 ZNF491 AC008543.5 ENSG00000286098 ZNF442 DNASE2 AC020934.2 MIR27A MIR23A MIR24-2 SYDE1 RASAL3 CYP4F22 ENSG00000288618 ENSG00000290070
AC010319.5 ENSG00000279300 KCNN1 TMEM59L TM6SF2 ENSG00000267629 ZNF93 ZNF430 ENSG00000269107 ENSG00000283201 AC092329.4 AC008738.2 ENSG00000243864 HPN LINC01531 HSPB6 ENSG00000267786 ZNF461 ZNF790-AS1 KCNK6 GGN CCER2 ENSG00000269547 PAK4 IFNL4P1
PRX CD79A PHLDB3 LYPD5 ZNF223 ZNF233 APOE GPR4 IGFL4 C5AR2 SLC8A2 ELSPBP1 CARD8-AS1 ENSG00000267685 MIR150 RCN3 TSKS MYBPC2 AC063977.6 ENSG00000269181 ENSG00000289967 SPACA6 ZNF350 ZNF528 ZNF528-AS1
ZNF468 ENSG00000291131 ENSG00000290987 CACNG7 LILRA4 SBK3 ZNF784 ZNF135 LOC124904784 ALKAL2 ENSG00000235665 ENSG00000236790 ENSG00000243491 CYS1 SNORA80B ENSG00000290030 LRATD1 LOC105373440 KCNS3 OSR1 APOB RPS13P4 MFSD2B ABHD1 FNDC4
ENSG00000277035 ARHGEF33 LOC375196 TMEM178A ENSG00000227028 VDAC1P13 HAAO ENSG00000288886 LOC107985876 ENSG00000276048 LINC01833 SIX3 SIX3-AS1 KCNK12 PRORSD1P LOC100129434 RN7SL51P MIR4434 ENSG00000214533 PROKR1 ENSG00000235035 AC007881.2 TLX2 M1AP DNAH6
RNU1-38P FOXI3 CYP4F32P FAM95A ANKRD20A8P ENSG00000291025 ENSG00000287362 LINC01849 ENSG00000233639 ROSSALIND MIR4435-2HG FBLN7 PAX8-AS1 C1QL2 INHBB ENSG00000286481 PROC LINC02572 ENSG00000286957 RAB6C RAB6C-AS1 POTEE ENSG00000285819 ENSG00000230992 ENSG00000289974
KCNJ3 TBR1 B3GALT1-AS1 NOSTRIN ENSG00000288958 SP9 CHRNA1 PDE11A NEUROD1 MIR1245A MIR1245B ENSG00000290089 STAT4-AS1 TMEFF2 CMKLR2 ERBB4 SPAG16 ENSG00000196096 DIRC3 WNT6 IHH FAM124B SLC19A3 SP100 AC068134.2
INPP5D USP40 UGT1A6 ENSG00000280744 AC145625.2 MIR4441 AC124861.1 PDCD1 LOC100289473 RN7SL555P UBOX5 FASTKD5 AL356414.1 LINC01433 CHGB PAK5 ENSG00000243961 AL050403.2 INSM1 ENSG00000226875 ENSG00000289431 LOC284798 FRG1CP ENSG00000291100 RNU1-94P
AL133343.1 CDK5RAP1 ENSG00000288878 GGT7 ACSS2 MIR1289-1 ENSG00000232406 ENSG00000283142 LOC101929863 SDC4 SLC2A10 ENSG00000287335 ENSG00000283529 ENSG00000290421 CYP24A1 ZNF831 SYCP2 ENSG00000223669 OGFR-AS1 BIRC7 ENSG00000273047 RNU1-134P AL121581.2 ENSG00000279579 SAMSN1-AS1
JAM2 CYYR1 RIPPLY3 DSCR9 DSCR4 DSCR8 ENSG00000235888 B3GALT5 B3GALT5-AS1 ENSG00000184012 ENSG00000227702 ENSG00000228709 BX322557.2 COL6A2 ENSG00000227438 TMEM121B LINC01664 ADA2 ATP6V1E1 AC016026.2 LINC01634 HIC2 CCDC116 RNA5SP493 IGLVI-70
ENSG00000228161 IGLVV-58 IGLV11-55 ENSG00000286129 IGLV7-43 ENSG00000253631 ENSG00000254240 ENSG00000211676 ENSG00000234928 ENSG00000224277 C22orf15 SEZ6L LOC105372971 MIAT ENSG00000278404 RNU6-1219P RASL10A RNF185 MIR3928 ENSG00000230866 Z82198.1 MIR6819 IFT27 Z82185.1 NCF4
ENSG00000231467 IL2RB BAIAP2L2 LOC101927202 WBP2NL SERHL MPPED1 MIR3619 PKDREJ GRAMD4 ENSG00000289947 KLHDC7B-DT SSUH2 TTLL3 AC022007.1 SLC6A1 FBLN2 ENSG00000228242 ENSG00000290044 LINC02011 ENSG00000236380 ZNF385D ENSG00000272554 ENSG00000272282 EOMES
ZNF619 ZNF621 ENSG00000271192 ENSG00000186448 ENSG00000233509 CCRL2 CCR5AS LRRC2 AC104304.3 ENSG00000188086 CAMP AMIGO3 MST1R AC105935.1 SEMA3F-AS1 GLYCTK SEMA3G TNNC1 ITIH3 ITIH4 SELENOK ENSG00000289063 CACNA2D3 ERC2-IT1 ENSG00000239831
FAM107A PTPRG-AS1 PRICKLE2 PRICKLE2-DT MIR1284 ENSG00000270562 AC112219.2 HTR1F LOC105377198 TMEM45A ENSG00000244561 CD200 LOC124909412 LINC03051 NDUFB4 CCDC14 LOC124909426 FOXL2 FOXL2NB RBP1 CLSTN2 ENSG00000243620 AGTR1 AC104472.1 BCHE
ACTRT3 AC078802.1 ENSG00000289233 LOC102724479 CCDC39-AS1 CCDC39 MIR1224 ENSG00000229155 ENSG00000225742 XXYLT1-AS1 SDHAP2 CYTL1 ENSG00000289414 HMX1 LOC105369250 TBC1D19 NWD2 RNA5SP158 ATP10D ENSG00000286294 GSX2 ENSG00000283156 ENSG00000290817 STAP1 AC009570.1
MRPL1 TMEM150C COPS4 RNU6-469P NAP1L5 GRID2 SYNPO2 ENSG00000251526 LINC02615 PES1P1 AC015631.1 PCDH18 NPY5R MARCHF1 MARK2P4 WWC2-AS1 AC074194.1 LINC02363 ENSG00000249096 PLEKHG4B SEMA5A SNHG18 LINC01194 LOC105374655 ENSG00000243538
AC026785.3 RNU6-1079P ADAMTS12 UGT3A2 WDR70 EGFLAM-AS1 RNF180 ENSG00000249149 LINC02122 F2RL2 S100Z AC108482.2 THBS4 THBS4-AS1 LINC01339 ENSG00000289274 AC020900.1 ST8SIA4 ENSG00000289912 ENSG00000271849 SNCAIP AC011416.3 MEGF10 MEGF10-DT TCF7
ENSG00000274934 KLHL3 KDM3B SNORD63 AC113361.1 ENSG00000254363 ZMAT2 AC005609.4 ENSG00000288892 AC005740.4 PPP2R2B C5orf46 CD74 NDST1 MYOZ3 ENSG00000250309 SPARC CLMAT3 HAND1 AC025437.4 AC025437.5 C1QTNF2 SLIT3 SNORA74B LINC01485
CEP192P1 SNCB EIF4E1B MIR4281 AC106795.3 ENSG00000285978 ENSG00000250900 ENSG00000229282 ENSG00000288860 AL359378.1 ENSG00000260455 ENSG00000290032 ENSG00000176933 ZSCAN9 ENSG00000289467 ENSG00000290051 COX8CP1 HCG15 HLA-A ENSG00000227766 ENSG00000288813 MICA-AS1 HSPA1L SLC44A4 EHMT2-AS1
CFB ENSG00000225914 HLA-DQA1 HLA-DOA LINC00336 DEF6 FGD2 CMTR1 ENSG00000237947 TMEM151B ENSG00000164393 ADGRF4 PTCHD4 AL353138.1 GSTA5 HMGCLL1 ENSG00000237643 RNU6-411P RIMS1 LCAL1 MRAP2 RPL7P29 SRSF12 TSTD3P RNU6-117P
PDSS2 ENSG00000289198 CLVS2 AL591428.1 EEF1DP5 MED23 ENPP3 VNN2 SLC35D3 ENSG00000286452 ENSG00000229017 ENSG00000236591 LOC124901426 PLEKHG1 AL450344.3 SYNE1 RPL31P29 FNDC1-AS1 SLC22A3 Z97205.1 ENSG00000217878 LOC107986669 SMOC2 LOC102724511 LOC105378153
ENSG00000249852 AC147651.3 MIR339 RN7SKP130 SLC29A4 RNF216-IT1 GRID2IP CCZ1B ALG1L5P ENSG00000283117 AC073333.1 SPMIP4 ENSG00000274396 ENSG00000274864 ENSG00000276771 ENSG00000277694 CHN2 CRHR2 AC018637.1 AC008080.3 LOC124900242 SFRP4 TRGV5 VPS41 LOC100422519
ENSG00000233225 AEBP1 ENSG00000290107 CALN1 HGF ZNF804B FAM237B ATP5PBP2 MIR591 TAC1 KPNA7 GAL3ST4 TFR2 PMS2P12 POLR2J2 POLR2J2-UPK3BL1 SLC26A5-AS1 LHFPL3 LOC105375440 ENSG00000235945 FEZF1-AS1 LRRC4 ENSG00000292309 ENSG00000241102 AC084864.1
ZC3HC1 ENSG00000274500 PLXNA4 LRGUK TMEM140 TMEM139 FAM131B LOC154761 ENSG00000288997 AC008060.4 CNPY1 AC008060.2 AC004975.2 ENSG00000233038 AC019257.9 ENSG00000291048 LOC101929269 DEFB135 FGF20 MTMR7 AC100861.2 RNU6-1276P SCARA5 AC084024.3 STAR
ENSG00000289104 ENSG00000254348 ENSG00000253688 ENSG00000286878 ALKAL1 XKR4-AS1 LOC105375851 AC022182.1 BHLHE22 CYP7B1 AC104232.3 ADHFE1 ENSG00000285791 AC009879.4 SULF1 PRDM14 ZFHX4 ZFHX4-AS1 ZC2HC1A ENSG00000286675 IL7 ENSG00000285744 RN7SL107P AC012533.1 RBIS
ENSG00000254182 FLJ46284 UQCRB UQCRB-AS1 VPS13B VPS13B-DT SPAG1 AP001208.1 AC027451.1 COL14A1 ENSG00000253819 AC090753.1 CCAT2 CASC11 MIR7848 LOC124900268 COL22A1 AC067930.1 GPT KANK1-AS1 DMRT3 RNU6-1073P RN7SL592P LINC01231 RANBP6
AL354707.1 PTPRD-AS1 ENSG00000237137 TTC39B SH3GL2 SLC24A2 AL158077.2 LINC01239 AL162388.2 ENHO IL11RA GBA2 RGP1 AL133410.1 NPR2 FAM221B ENSG00000285645 SPAAR BX255923.1 PGM5P2 ENSG00000236816 FAM27C FAM88B LERFS PGM5
PGM5-AS1 LINC01506 LINC01504 RORB GAS1RR LINC01508 ENSG00000290644 ENSG00000286850 SLC35D2 AL589843.1 CCDC180 COL15A1 ENSG00000270412 ALDOB ENSG00000270982 GRIN3A ENSG00000279609 ENSG00000226825 ENSG00000289987 ZNF483 ENSG00000285115 TNFSF8 TLR4 ENSG00000285082 ZBTB26
ENSG00000236643 AL356309.2 VTI1BP4 PRRX2 ENSG00000224988 AL157938.2 CFAP77 COL5A1 PAEPP1 ENSG00000290889 LINC01451 CCDC183 RNF229 RNF208 ENSG00000270259 ENSG00000185960 ENSG00000289237 ADGRG2 PHEX ENSG00000289472 ARX DMD ENSG00000270069 PCSK1N GRIPAP1
PAGE1 PAGE5 MED12 PCDH19 GPRASP2 ENSG00000223546 BEX1 TCEAL9 IRS4 ENSG00000237863 LHFPL1 SOWAHD GLUD2 BCORL1 SLC25A14 CCDC160 MOSPD1 CT45A1 ZIC3 HAPSTR2 ATP2B3 HCFC1-AS1 ENSG00000288258 TTTY14 TTLL10
TTLL10-AS1 C1QTNF12 TAS1R3 TMEM240 PLCH2 TNFRSF14 PRDM16-DT AJAP1 ENSG00000270330 ENSG00000232848 CTNNBIP1-AS1 ENSG00000272078 ENSG00000215785 MIR4632 LINC02766 CFAP107 ENSG00000224459 ENSG00000285853 ENSG00000236698 IGSF21 AKR7A3 ENSG00000284710 ENSG00000226664 MUL1 CDA
ECE1-AS1 C1QB MDS2 RCAN3AS NPM1P39 PTAFR AL353622.2 RAB42 AL357500.1 LAPTM5 RN7SL371P ENSG00000229447 SPOCD1 FAM167B TSSK3 ENSG00000254553 ZBTB8B FNDC5 AL031602.2 AL513327.1 AL122010.1 TFAP2E TEKT2 MIR3659 LINC01343
ENSG00000235549 NT5C1A HPCAL4 COL9A2 AC119677.1 SLFNL1 AC099795.1 MED8 SZT2 ENSG00000226804 SNORD38B RNU5E-6P PDZK1IP1 FOXE3 AL049637.2 GPX7 AL355483.1 PCSK9 KANK4 SNORD45C NEXN-AS1 GIPC2 IFI44L BARHL2 BTBD8
ENSG00000289612 GSTM2 EPS8L3 AL450468.2 CTTNBP2NL AL591742.2 BCAS2 LINC02868 RNVU1-18 AC239800.2 AC245014.1 AC239860.4 PDZK1 ENSG00000291242 LINC00624 RNVU1-22 RNVU1-3 PDE4DIP H2BC19P H2AC18 ENSG00000290791 SV2A ENSG00000203804 ENSG00000289457 GOLPH3L
RNU6-1309P RPS27AP6 TIPE2 LCE3D LCEP4 LCE1E LCE1C LCE1B ENSG00000223503 SEMA4A BCAN ENSG00000229961 CD1D ENSG00000227295 RPS10P8 CADM3 ACKR1 SLAMF1 KLHDC9 RGS4 RXRG RN7SL333P SLC9C2 ANKRD45 ENSG00000285777
TOR1AIP2 ENSG00000289099 SWT1 TRMT1L ENSG00000232212 RGS1 NR5A2 IGFN1 MIR5191 PTPRVP CHI3L1 CR1 ENSG00000284237 ENSG00000236136 TRAF3IP3 AL356310.1 MIR3122 ENSG00000237980 PROX1 LOC124904668 ENSG00000270708 ENSG00000289962 LEFTY2 ENSG00000270598 ENSG00000289348
WNT3A TRIM17 RNA5S12 ENSG00000183929 AL160408.3 RYR2 ENSG00000272865 ENSG00000289439 ZNF695 AL390860.1 LOC102724446 ENSG00000286015 PGBD2 TUBB8 DHTKD1 OPTN ENSG00000289266 ENSG00000229751 LOC105376429 ITGA8 AL353576.1 ENSG00000286924 GPR158-AS1 ENSG00000215409 ENSG00000288874
ENSG00000237797 ENSG00000233387 LINC01518 RNU6ATAC11P SNORD3J ENSG00000271173 ENSG00000237590 DEPP1 LINC00842 ENSG00000226964 AC068898.1 ENSG00000236208 AL592430.2 AL133551.1 NPFFR1 ECD FAM149B1 BMS1P4-AGAP5 BMS1P4 ENSG00000290737 DUSP13B CDHR1 RGR ANKRD22 ENSG00000280560
FFAR4 AL157396.1 PYROXD2 ENSG00000257582 CPN1 CWF19L1 OLMALINC ENSG00000289301 BTRC AS3MT GSTO1 LOC101927692 LINC02944 ENSG00000232823 AC063960.1 HMX3 HMX2 LINC02641 AC068058.1 TEX36 LOC283038 AL589787.2 ENSG00000235010 DPYSL4 NKX6-2
ENSG00000256925 ADGRA1 CALY SCART1 AL161645.1 SYCE1 AL731769.2 AC136475.5 DRD4 AC131934.1 CEND1 MUC5B KRTAP5-5 LSP1 TNNT3 MRPL23 TSPAN32 KCNQ1-AS1 OR55B1P TRIM68 TRIM6 TRIM6-TRIM34 ENSG00000270435 AC091564.5 MIR5691
AC079296.2 ENSG00000254680 ENSG00000254670 USH1C MYOD1 AC090707.2 NELL1 ENSG00000171714 ENSG00000254489 ENSG00000273908 ENSG00000276530 ENSG00000254537 PAMR1 SPI1 AGBL2 ENSG00000254799 AP002358.1 MS4A7 MS4A14 MS4A10 CD6 LOC101927495 AP003064.1 CHRM1-AS1 AP005273.1
GPHA2 SNX15 ENSG00000278217 OVOL1 CST6 CCS CCDC87 C11orf86 CARNS1 PTPRCAP ENSG00000231793 MRGPRF ENSG00000260877 ENSG00000255606 FGF4 FGF3 KRTAP5-7 NUMA1-AS1 ENSG00000256633 DNAJB13 AP001372.1 KCNE3 ENSG00000254974 CHRDL2 ENSG00000286943
SLCO2B1 MIR326 AP002815.1 MYO7A ENSG00000254829 ENSG00000255051 HNRNPCP6 ENSG00000280307 NAALAD2 AP003718.1 C11orf97 KDM4D SESN3 LOC102723838 ENSG00000255221 ENSG00000290797 CARD18 ENSG00000270423 ENSG00000214264 RNU7-187P HTR3A ENSG00000256717 ENSG00000279771 SIDT2 TAGLN
DSCAML1 FXYD6 FXYD6-FXYD2 CD3D TTC36 UPK2 DRC12 THY1 LOC101929227 ENSG00000271022 SPA17 SIAE LOC403312 TP53AIP1 LINC02731 B3GAT1 B3GAT1-DT ENSG00000255327 IQSEC3 LINC00940 LINC02371 AC005912.2 AC005906.3 RN7SL69P CD27
GPR162 PTPN6 MIR200C MIR200CHG RBP5 RPS20P29 HSPD1P12 C3AR1 CLEC2D CD69 RNU7-60P LMO3 RNU4-67P SSPN-AS1 RNA5SP357 ENSG00000240759 DBX2 ENSG00000257319 COL2A1 ZNF641 AC090115.1 DNAJC22 CSRNP2 AC025259.1 ENSG00000257649
KRT4 SOAT2 ITGB7 SP7 HOXC12 LINC03234 LOC100240735 AC023794.6 AC079313.2 PPP1R1A ITGA7 RPL41 AC026120.3 DCTN2 ENSG00000287908 ENSG00000257953 LOC101927608 AC087883.2 MON2 AVPR1A ENSG00000279444 AC073530.1 AC136188.1 ENSG00000257191 LIN7A
ENSG00000274647 AC126175.2 ENSG00000289605 ENSG00000258125 HAL ENSG00000257878 ENSG00000257920 WASHC3 IGF1 ENSG00000257994 RFX4 TMEM119 AC087893.2 CCDC63 CFAP73 HAUS8P1 AC125603.3 LINC02440 HSPB8 RNU4-2 HPD LRRC43 HCAR2 SNRNP35 ENSG00000265061
GLT1D1 ENSG00000279581 AC073578.5 ULK1 AC137590.1 AC148477.4 AC148477.10 P2RX2 ENSG00000233905 ENSG00000289235 LINC00540 LOC105370109 LOC124903134 ENSG00000232117 KL AL627232.1 ENSG00000234535 ENSG00000288767 ENSG00000287477 ENSG00000215483 AL512506.1 SERP2 LOC105370185 SNORA31B MIR4703
ENSG00000279677 PCDH8 ENSG00000288765 RN7SL375P PCDH20 LINC00395 ENSG00000285764 ENSG00000290963 MIR548X2 SOX21-AS1 ENSG00000289887 CLDN10 MBNL2 RNA5SP38 TNFSF13B GRTP1-AS1 ENSG00000229723 ENSG00000259060 RNASE6 RNASE1 OR5AU1 SALL2 TRAJ58 TRAJ57 TRAJ50
